Organism: Homo sapiens
Source: ChEA3 tissue library, retina
Content: genes co-expressed with the factor in samples of this tissue

Co-expressed genes (300):
IGHV4-34 IGHV3-7 IGHV3-21 IGHV1-2 IGHV4-59 CH17-60O17.7 IGHV3-33 IGHV1-18 CXCR1 IGHV3-15 AQP9 IRF8 IGHV3-72 IGHV2-5 CCL8 C2CD4B IGHV1-69-2 IGKV2D-29 IGHV3-30 TRDV1 TPSAB1 MS4A4A IGKV1D-39 IGKV2-24 HBA1
CCL18 IGHG4 IGHV2-70 MMP12 IGHV6-1 IGKV2-30 FABP4 TREML5P IGHJ1 IGKV1-33 IL18RAP ZNF750 AC137527.2 DUX4L7 RP11-120K18.3 FOLR2 DUX4L4 RNASE6 ACKR4 RP11-515C16.1 HSPE1P18 SFRP4 THBS2 NOD2 CH17-60O17.5
NEK4P2 IGKV2-29 IGHM PRAMEF34P ARC HBB IGHG1 IGKV1-27 JCHAIN CTSG RP11-450H5.3 ASNSP6 IGHV4-39 RP1-229K20.5 LA16C-349E11.1 IGKV1-5 GOLGA5P1 EMILIN2 TRIM51G MED15P3 CD300A IGKV6D-21 IGHA2 RP11-401E14.3 TRAV6
FERMT3 CD209 HBA2 C1QA ALOX5 VCAM1 LRRC30 LSP1 MRC1 CXCL10 MS4A7 COL3A1 OR10AE3P AC006499.2 ST14 NCF1B IGKV1-12 HM190170.1 HSPA2 C1QB RETN SPIC TMF1P1 TRGC2 TRIM49B
UBTFL7 CD14 OMD LCN6 IGHV4-61 IL1RN RP11-196I18.2 LYVE1 RHBDF1P1 COL15A1 XDH RP11-618K16.4 PSTPIP1 CCR1 GNA15 IGHV4-55 CH17-224D4.1 PLVAP FCGR3A RP11-425D10.1 TMEM100 IGHV1-58 CCL4L2 HSD11B1 IGHV1-46
AEBP1 PLA2G2A FAM20A EVPL PPP4R4 FMO2 IFITM1 SDS PCDHA14 TNXB EDN3 APOD AQP7P5 CCL21 TIFAB LAPTM5 SSU72L1 HCAR2 CSTA THEMIS2 RAD51AP2 CD80 MMP10 TGFB3 HCAR3
S100A9 F13A1 THBS4 RP11-386D6.3 CD53 KRT5 TNFAIP6 ISLR KRT24 MARCO PRAMEF12 AQP5 COL17A1 WNT2 ADH1B GJB2 CILP MYOC TACSTD2 CRYBB2 PLEKHG7 CRYBA2 CHI3L2 CLCA2 CRYBA1
CHI3L1 CRYBA4 UPK1B SMG1P5 KIAA0040 MIP CRYGS DMRTA2 MUC21 ADH7 KRT12 CCL13 APOBEC3A TMEM273 BFSP1 SERPING1 ANGPTL7 IGHV1-24 VIT SPI1 SCEL CALML3 FKBP5 S100A14 CRYBB1
BFSP2 ALOX15B GPR15LG GJA8 TRIM49D1 EMP1 CCL15-CCL14 CAMP RARRES1 KRT16P4 RGS2 GBP2 GJA3 CEP164 IGKV1-16 SALL1 TPSG1 DCN LAD1 BMP5 UPK3BL1 IGLV3-25 CRYBB3 DSG3 ETNPPL
LYPD3 CALML5 MMP3 HCG22 AC005178.1 CLDN8 GJB6 CACNA1S PRX IGKV1-9 TMEM114 SYNPO2 FCGR1CP MPZL2 EHF TMPRSS11D ADAMDEC1 IGHJ2 NAMPT CLEC10A RNASEH2CP1 KERA GRHL1 CLCA4 FABP5
IGLV8-61 SAA1 FOXE3 CEACAM6 VENTXP5 RP11-432M8.12 RP11-19J5.1 CBLC RP11-720N19.1 KRT14 RP11-107K17.2 USP9YP25 LGSN MT1A OR7C1 LGALS7 AOAH IL20RB PLCB2 TBC1D28 RASSF5 NOS2 CRISPLD2 DUX4L8 AL031664.1
CD163 SLA DSG1 TRAV20 OGN CROCC CD300LB LGALS7B MEDAG DES CXCL14 CXCL17 KRT3 LIM2 IRF4 SCARA5 IGHV1-3 ESRP1 TRAV8-4 FAM3D RP11-465I4.3 LRATD1 TNS4 KRT13 OVOL1

Transcription factor: BATF (basic leucine zipper ATF-like transcription factor)
